ferric-chelate reductase activity
Candida albicans SC5314, Gene Ontology annotations

Catalysis of the reaction: 2 Fe3+-chelate + electron donor = 2 Fe2+-chelate + electron acceptor.

Identifier: GO:0000293
Synonyms: ferric chelate reductase activity; iron chelate reductase activity
Parent terms: is a ferric iron reductase activity
Aspect: molecular function
Evidence codes: IBA biological aspect of ancestor; IDA direct assay; IEA electronic annotation; IGI genetic interaction; IMP mutant phenotype

Genes annotated directly (3):
- FRE10 (Fre10p): enables, IMP PMID:16113264; IGI with SGD:S000001703, SGD:S000004204 PMID:11782496; IDA PMID:11782496; IBA
- CFL1 (Cfl1p): enables, IGI with SGD:S000004204 PMID:10784045; IBA
- FRP1 (Frp1p): enables, IMP PMID:19623957; IEA; IBA

Genes annotated directly: enables, IBA (14):
CAALFM_C109780CA, CAALFM_C111020WA, CAALFM_C203530WA, CAALFM_C700430WA, CAALFM_CR06870CA, CAALFM_CR07300WA, CFL11, CFL2, CFL4, CFL5, FRE3, FRE7, FRE9, FRP2
